Organism: Homo sapiens
Source: Enrichr library Reactome 2022
Set type: genes taking part in a curated pathway
Resource: https://reactome.org/download-data

Genes (282):
ARCN1, MOGAT2, ALG9, DCTN4, SPTAN1, DCTN3, COG6, SEC23IP, ARF5, GMPPA, SPTB, GANAB, DAD1, COPB2, RPN2, SCFD1, TMED2, FUOM, RAB1A, NAPSA, TRAPPC1, ARFGAP2, ANKRD28, CTSA, STX17,
ST3GAL4, ST8SIA4, CALR, SEC24B, SRD5A3, UBXN1, MGAT4A, OS9, SEC16B, PGM3, FUT8, CHST8, SLC35A1, CNIH2, UBA52, CNIH1, RFT1, COG3, EDEM1, DCTN6, ANK3, DYNLL1, UBC, FUCA1, ST3GAL3,
GNE, TMED9, RPS27A, DDOST, PMM1, ALG10B, GFUS, DYNLL2, ARF3, MANEA, SEC24C, FOLR2, DCTN1, CTSC, INS, FCSK, SPTBN4, B4GALT1, ST6GALNAC1, B4GALT3, MAGT1, PREB, DPM1, AMDHD2, B4GALT6,
B4GALT5, MVD, LMAN1L, ST8SIA1, F8, ANK1, GOSR1, TMED3, CAPZA2, MARCHF6, CSNK1D, CFAP73, KDELR3, EDEM3, FUT3, MAN2A1, RNF185, GMDS, SEC22A, ST3GAL2, BET1, SEC24D, SAR1B, TGFA, TFG,
TRAPPC3, NANP, PDIA3, NAGK, ST8SIA5, COG8, ST8SIA6, DYNC1I1, SLC17A5, NUS1, DPAGT1, ST6GAL2, ST8SIA2, DPM2, PPP6R3, COPB1, ALG5, UAP1, NEU2, GMPPB, GOLGA2, LMAN1, ALG11, MAN2A2, STX5,
SERPINA1, SEC22C, ALG14, STT3A, TRAPPC10, GLB1, TMED7, VCP, USO1, SEC23A, SPTBN2, ST6GALNAC3, CHGA, DCTN5, NPL, TMEM115, PMM2, LMAN2L, NANS, ASGR1, CD55, ALG2, TRAPPC2, RPN1, COPG2,
CAPZA1, ST3GAL6, COPE, EDEM2, UBB, ARF4, COPA, ACTR10, COPZ1, CD59, TRAPPC6A, SEC22B, TRAPPC4, UGGT2, SPTBN1, DOLPP1, CAPZB, RNF5, COG1, COPZ2, GOLGB1, MAN1B1, PTGES2, ALG12, RNF103,
DYNC1LI1, MOGAT1, TRAPPC9, MAN1C1, MPDU1, ALG6, MAN1A1, ALG13, COG4, ALG1, DPM3, SPTA1, UGGT1, SEC24A, GRIA1, COPG1, RNF139, GFPT2, GFPT1, EGFL7, MAN1A2, ARFGAP1, CNIH3, DERL2, LMAN2,
TRAPPC5, DOLK, DYNC1LI2, ASGR2, RENBP, TUSC3, DERL1, SPTBN5, ALG3, SEL1L, CAPZA3, ST6GALNAC5, GORASP1, CMAS, PPP6C, SLC35C1, ENGASE, SEC16A, MIA3, ACTR1A, ANK2, PPP6R1, COG2, DYNC1H1, COG5,
ST6GALNAC4, ALG8, F5, GNPNAT1, ST3GAL5, GOSR2, ST8SIA3, B4GALT4, ST6GALNAC2, CANX, KDELR2, SEC13, SYVN1, MOGAT3, YKT6, CHST10, MCFD2, DCTN2, AREG, AMFR, RAD23B, RAB1B, ST6GAL1, NGLY1, KDELR1,
MGAT4C, PRKCSH, NEU4, PSMC1, NSF, MGAT4B, SEC31A, NAPG, COG7, DYNC1I2, B4GALNT2, CTSZ, SLPI, MLEC, LHB, FPGT, ST3GAL1, TRIM13, MGAT5, COL7A1, UMOD, NUDT14, DHDDS, MOGS, NEU3,
TRAPPC2L, TRAPPC6B, B4GALT2, TBC1D20, ST6GALNAC6, BET1L, ARFGAP3

Gene list: Asparagine N-linked Glycosylation R-HSA-446203
